Organism: Mus musculus
Source: miEAA, miRPathDB WikiPathways mature

microRNAs (1):
mmu-miR-376a-3p

microRNA set: Mismatch repair
